hsa-miR-210
Homo sapiens, miRecords validated targets

Validated targets (4):
- EFNA3 (ephrin A3): PMID 18417479
- VMP1 (vacuole membrane protein 1): PMID 22144109
- CASP8AP2 (caspase 8 associated protein 2): PMID 19721136
- MNT (MAX network transcriptional repressor): PMID 19652553
